GO term: AV node cell to bundle of His cell signaling
Species: Homo sapiens
Database: Gene Ontology annotations
Description: Any process that mediates the transfer of information from an AV node cardiac muscle cell to a bundle of His cardiomyocyte.
Identifier: GO:0086027
Synonyms: atrioventricular node to bundle of His cell signaling; AV node cell to bundle of His cell signalling
Parent terms: is a AV node cell to bundle of His cell communication
Child terms with annotated genes: AV node cell action potential (7)
Aspect: biological process
Evidence codes: ISS sequence or structural similarity

Genes annotated directly (1):
- CACNA1G (calcium voltage-gated channel subunit alpha1 G): involved in, ISS

Further genes annotated to more specific terms (6):
- CACNA1C (calcium voltage-gated channel subunit alpha1 C)
- CACNB2 (calcium voltage-gated channel auxiliary subunit beta 2)
- SCN10A (sodium voltage-gated channel alpha subunit 10)
- SCN4B (sodium voltage-gated channel beta subunit 4)
- SCN5A (sodium voltage-gated channel alpha subunit 5)
- TRPM4 (transient receptor potential cation channel subfamily M member 4)
